GO term: CROP complex
Species: Aspergillus nidulans FGSC A4
Database: Gene Ontology annotations
Description: A complex involved in membrane fission during protein exchange in endo-lysosomal compartments. CROP joins members of two protein families: the peripheral subunits of retromer, a coat forming endosomal transport carriers, and membrane inserting PROPPINs.
Identifier: GO:0170071
Synonyms: Cutting Retromer-On-PROPPIN
Parent terms: is a protein-containing complex
Aspect: cellular component
Evidence codes: IEA electronic annotation

Genes annotated directly (2):
- ANIA_01341 (retromer subunit VPS29): is active in, IEA
- ANIA_03642 (retromer subunit PEP8): is active in, IEA
